microRNA set: positive regulation of abscisic acid-activated signaling pathway (GO:0009789)
Species: Homo sapiens
Database: miEAA, GO Annotations indirect mature

microRNAs (1):
hsa-miR-218-5p
